Organism: Homo sapiens
Source: ChEA3 tissue library, brain
Content: genes co-expressed with the factor in samples of this tissue

Co-expressed genes (300):
KRT8P28, RP3-377O6.2, IGHV3-64, OR3B1P, PPP1R10P1, MCM2, RP11-358N4.3, CCR2, KYNUP2, SLC10A2, DGCR5, SLAMF8, NLRP4, MPHOSPH8, PHB1P4, GH1, RPSAP37, RP11-112J1.3, FBXL5, MTX3, HOXA11, CTD-2651B20.4, HMGN2P28, LTK, TUBBP9,
OR10AH1P, COPS7B, RPL23AP45, DEUP1, UBL5P2, CLEC14A, SIRPG, LRRC32, NRCAM, POM121C, SLC16A11, RP11-68D16.1, GAPDHP67, TMEM125, CECR7, CDH5, CNOT6, SCAF11, DNASE1L1, KIF4B, ABC7-42404400C24.1, TCTN1, PDP2, RP11-483K5.2, ABI3,
HSPA12B, CRYBA2, CTD-2267D19.4, ROPN1B, MMP28, PLPPR2, C8orf33, CDK2AP2P1, TCHH, CNN2P3, ECSCR, SLC35G6, NEU4, CTD-3236F5.1, IFI27, KIR2DS4, RTL10, PBX3, GSC, HNRNPLL, NUCLEOLINP1, CCDC127, ROBO4, MT1DP, EFEMP1,
RP1-4G17.5, NR0B2, RNASE1, TMEM54, LGALS7, PECAM1, KRT31, RP11-474L11.3, TNFSF12-TNFSF13, EGFL7, DSC1, FABP1, ITM2A, RP11-288E14.2, CDA, SUZ12, MYMK, FGL1, HEPN1, EGLN1, PRSS3, TIE1, PRH1, SEMA3B, KIF25,
COL19A1, EEF1A1P24, GATA2, USP17L16P, SRGN, MAL, CD93, ENG, ADIRF, CH17-232I21.1, CCL14, CHAD, SRARP, TP53TG5, APOD, CNGA4, THBD, APOL3, HHEX, CSRP1, AC009238.6, TSC22D4, RP11-551L14.8, CD34, BMP6,
RNH1, VWF, RPL21P28, MAGEA12, RGCC, RTEL1, HSD3BP3, ZFP57, MPZL2, AC097374.2, CIART, GNGT2, VSIG8, RP11-846F4.6, GIMAP4, MRPL32, GPRC5B, FAM50B, GPER1, RBP4, POM121, HSPB8, CAVIN2, SPATA4, FLT1,
NHERF2, MAG, GPIHBP1, ADRA2B, ESAM, GSN, EDN1, USH1C, LRRTM2, GRK7, EFHD1, LBP, ERAP2, WHR1B, CCN2, GUCY2D, FGFBP1, TTYH2, VSIR, TMEM181, GPLD1, RO60, TGFBR3L, HCLS1, ARHGAP25,
KRT8P31, LY6E, CCDC92B, PAQR6, OASL, OSBPL9P4, SPATA20, OR7A10, TNFRSF14, EPAS1, ELOVL1, PRDX5, TMBIM1, SLC31A2, SGK1, TGM2, TSPAN15, CAPN3, BOK, KRT13, PPHLN1, ACVRL1, ELOBP1, RP11-464D20.2, AMFR,
DBNDD2, LECT2, FA2H, GPAA1, PGM5, CDK13, EPSTI1, IFNA12P, SLCO2A1, CTSF, CBR1, NPR1, AADACP1, MIR1199, KCNMB1, CDC42EP1, ACOT6, PEAR1, MYCT1, RAPGEF3, NACAD, RAMP2, IGKV2-28, INTS5, TMEM151A,
CASP12, ITPR3, MT1M, HLA-E, KLK6, PLEKHB1, CARD16, KRT8P13, GPR37, CRYAB, QDPR, ZNF704, GJB1, LPIN3, AGT, SNHG28, RP11-443P15.2, ADGRF5, KLF2, HSPA2, ADAM15, GLS2, RP11-162P23.2, FLI1, SLC38A3,
PPP1R14A, PRCC, MCAM, HSD17B3, HGS, HSPB2-C11orf52, CMTM5, PPM1L, FAM86MP, TNFSF12, SHISA4, CLDN11, SSH3, KRT86, NTSR2, BST2, SLCO4A1, SOX18, DDI2, IFNWP2, APLP1, ACSL5, SH3TC1, ERLN, S100B,
TXNDC5, PLCXD1, RASD1, DUSP26, PTGDS, RP11-697H9.5, RP11-65B7.2, COMT, NECAB3, ATP6V0E2, JAG2, GNGT1, FAM43A, HYDIN, OTOS, CDKN2A, ITLN1, PRR18, ABTB1, CST3, TELO2, ARSD, RP13-1032I1.10, GIMAP6, MTA2

Transcription factor: SOX17 (SRY-box transcription factor 17)
